Organism: Dictyostelium discoideum
Source: Gene Ontology annotations
Aspect: molecular function
Evidence codes: IBA biological aspect of ancestor

Genes annotated directly: enables, IBA (4):
DDB_G0281219, DDB_G0282603, DDB_G0286883, DDB_G0290689

GO term: ADP-ribose diphosphatase activity
Catalysis of the reaction: ADP-ribose + H2O = AMP + D-ribose 5-phosphate.
Identifier: GO:0047631
Synonyms: adenosine diphosphoribose pyrophosphatase activity; ADPR-PPase activity
Parent terms: is a pyrophosphatase activity
